Organism: Arabidopsis thaliana
Source: Gene Ontology annotations
Aspect: molecular function
Evidence codes: IBA biological aspect of ancestor

Genes annotated directly (1):
- AT3G18860 (transducin family protein / WD-40 repeat family protein): enables, IBA

GO term: ubiquitin-modified protein reader activity
A molecular adaptor recognizes and binds a target protein containing a ubiquitination modification and brings the target protein into contact with another protein to allow those proteins to function in a coordinated way.
Identifier: GO:0140036
Synonyms: ubiquitin-dependent protein binding
Parent terms: is a ubiquitin-like protein reader activity
